Disease: Klatskin's tumor
Species: Caenorhabditis elegans
Database: Alliance of Genome Resources disease annotations
Description: An intrahepatic cholangiocarcinoma arising near or at the confluence of the right and left hepatic ducts.
Identifier: DOID:4927
Synonyms: hilar cholangiocarcinoma; hilar cholangiocarcinomas; hilar cholangiocellular carcinoma; Klatskin's tumour; Klatskins tumor; Klatskin tumor
Parent terms: is a intrahepatic cholangiocarcinoma
Evidence codes: IEA electronic annotation

Associated genes (4):
- let-526 (ARID domain-containing protein): implicated via orthology, IEA based on ARID1A (Hsa)
- elt-1 (GATA-type domain-containing protein;Transcription factor elt-1): implicated via orthology, IEA based on GATA6 (Hsa)
- let-60 (Ras protein let-60): implicated via orthology, IEA based on KRAS (Hsa)
- set-16 (PHD-type domain-containing protein): implicated via orthology, IEA based on KMT2C (Hsa)
